cell division site part
Homo sapiens, Harmonizome dataset COMPARTMENTS Curated Protein Localization Evidence Scores

Any constituent part of the cell division plane, the eventual plane of cell division in a dividing cell. (Gene Ontology, GO_0032155)

Set type: cellular component
Association: protein-cellular component associations by integrating evidence from manual literature curation
Measurement: association by literature curation

Genes (38):
- PLCD3 (phospholipase C delta 3)
- RAB21 (RAB21, member RAS oncogene family)
- FSD1 (fibronectin type III and SPRY domain containing 1)
- RACGAP1 (Rac GTPase activating protein 1)
- ECT2 (epithelial cell transforming 2)
- PLEKHG6 (pleckstrin homology and RhoGEF domain containing G6)
- PITPNM1 (phosphatidylinositol transfer protein membrane associated 1)
- RAB11A (RAB11A, member RAS oncogene family)
- RAB11B (RAB11B, member RAS oncogene family)
- RDX (radixin)
- RAB11FIP3 (RAB11 family interacting protein 3)
- RAB11FIP4 (RAB11 family interacting protein 4)
- ANLN (anillin, actin binding protein)
- MYH10 (myosin heavy chain 10)
- PPP1CC (protein phosphatase 1 catalytic subunit gamma)
- MYH9 (myosin heavy chain 9)
- PKN2 (protein kinase N2)
- PKN1 (protein kinase N1)
- PLK4 (polo like kinase 4)
- NDE1 (nudE neurodevelopment protein 1)
- ITGB1 (integrin subunit beta 1)
- STAMBP (STAM binding protein)
- MEN1 (menin 1)
- MAEA (macrophage erythroblast attacher, E3 ubiquitin ligase)
- RALA (RAS like proto-oncogene A)
- ZFYVE19 (zinc finger FYVE-type containing 19)
- SSH1 (slingshot protein phosphatase 1)
- CEP55 (centrosomal protein 55)
- RHOC (ras homolog family member C)
- RHOB (ras homolog family member B)
- MASTL (microtubule associated serine/threonine kinase like)
- MYLK (myosin light chain kinase)
- OR2A4 (olfactory receptor family 2 subfamily A member 4)
- SEPTIN12 (septin 12)
- NF2 (NF2, moesin-ezrin-radixin like (MERLIN) tumor suppressor)
- SPIRE2 (spire type actin nucleation factor 2)
- MYH2 (myosin heavy chain 2)
- PSTPIP1 (proline-serine-threonine phosphatase interacting protein 1)
